GTP-dependent protein binding
Macaca mulatta, Gene Ontology annotations

Binding to a protein or protein complex when at least one of the interacting partners is in the GTP-bound state.

Identifier: GO:0030742
Parent terms: is a protein binding
Aspect: molecular function
Evidence codes: IEA electronic annotation

Genes annotated directly: enables, IEA (19):
AP1G1, EEA1, RAB3C, RAB34, EXOC2, DNM1L, CDC42, RAB38, HPS6, ARL13B, RAB3A, EXOC4, RAB5B, ARFIP2, RAB3D, MRAS, RAPGEF6, RAC1, AP3B1
